# Charcot-Marie-Tooth disease, type 4D

Organism: Homo sapiens
Source: Harmonizome dataset ClinVar Gene-Phenotype Associations
Set type: phenotype
Association: gene-phenotype associations by crowd-sourced curation
Measurement: genetic association by literature curation

Charcot-Marie-Tooth disease type 4D (CMT4D) is a severe form of Charcot-Marie-Tooth disease type 4 (see this term), a demyelinating hereditary motor and sensory neuropathy, characterized by gait disorder manifesting in the first decade of life, followed by upper limb involvement observed in the second decade , and sensorineural deafness usually manifesting in the second or third decade of life. (Orphanet Rare Disease Ontology, Orphanet_99950)

Genes (1):
- NDRG1 (N-myc downstream regulated 1)

Link: http://www.omim.org/entry/601455
